# tyrosine biosynthetic process (GO:0006571)

Organism: Homo sapiens
Source: miEAA, GO Annotations indirect mature

microRNAs (3):
hsa-miR-186-3p hsa-miR-335-5p hsa-miR-590-3p
